regulation of dendritic spine maintenance
Canis lupus familiaris, Gene Ontology annotations

Any process that modulates the frequency, rate or extent of dendritic spine maintenance.

Identifier: GO:1902950
Parent terms: is a regulation of postsynapse organization; is a regulation of plasma membrane bounded cell projection organization
Regulates: regulates dendritic spine maintenance
Child terms with annotated genes: negative regulation of dendritic spine maintenance (1); positive regulation of dendritic spine maintenance (1)
Aspect: biological process
Evidence codes: IEA electronic annotation

Genes annotated directly (2):
- ABHD17B (abhydrolase domain containing 17B, depalmitoylase): involved in, IEA
- VPS35 (VPS35 retromer complex component): involved in, IEA

Further genes annotated to more specific terms (2):
- INS (insulin)
- PRNP (prion protein)
